# abnormal ventricular thrombosis

Organism: Mus musculus
Source: Mouse Genome Informatics, Mammalian Phenotype annotations of single-gene genotypes

any anomaly in the formation or presence of one or more thrombi in the ventricles of the heart

Genes whose perturbation gives this phenotype (3):
- F3 (coagulation factor III, tissue factor): F3<tm1Dwr>/F3<tm1Dwr> PMID:15961065
- Nexn (nexilin): Nexn<tm1.1Chen>/Nexn<tm1.1Chen> PMID:30982350
- Jup (junction plakoglobin): Jup<tm1Kem>/Jup<tm1Kem> PMID:8954745

Identifier: MP:0031147
Synonyms: abnormal cardiac ventricular thrombosis; abnormal heart ventricle thrombosis; abnormal heart ventricular thrombosis
Parent terms: is a abnormal cardiac thrombosis
